Organism: Bos taurus
Source: Gene Ontology annotations
Aspect: biological process
Evidence codes: IBA biological aspect of ancestor; IEA electronic annotation

Genes annotated directly (3):
- DHFR (dihydrofolate reductase): involved in, IEA; IBA
- GCH1 (GTP cyclohydrolase 1): involved in, IEA
- SLC46A1 (solute carrier family 46 member 1): involved in, IEA

Further genes annotated to more specific terms (6):
MTHFD1L, MTHFD2, MTHFD2L, MTHFR, SHMT1, SHMT2

GO term: tetrahydrofolate biosynthetic process
The chemical reactions and pathways resulting in the formation of tetrahydrofolate, 5,6,7,8-tetrahydrofolic acid, a folate derivative bearing additional hydrogens on the pterin group.
Identifier: GO:0046654
Synonyms: tetrahydrofolate anabolism; tetrahydrofolate biosynthesis; tetrahydrofolate formation; tetrahydrofolate synthesis
Parent terms: is a folic acid-containing compound biosynthetic process; is a tetrahydrofolate metabolic process
Child terms with annotated genes: 10-formyltetrahydrofolate biosynthetic process (1); tetrahydrofolate interconversion (6)
